bronchial disease
Mus musculus, Alliance of Genome Resources disease annotations

A lower respiratory tract disease that affects the airways leading into the lungs, which is caused due to inflammation of the bronchi and bronchioles, infection, or blockage.

Identifier: DOID:1176
Synonyms: bronchial diseases
Parent terms: is a lower respiratory tract disease
Child terms with annotated genes: bronchopneumonia (2); asthma (407); bronchitis (63); Bronchial Neoplasms (426); bronchiectasis (30)
Further genes annotated only to more specific terms: 776
Evidence codes: IEA electronic annotation

Associated genes (34):
- Cd14 (CD14 antigen): implicated via orthology, IEA based on CD14 (Hsa)
- Chuk (conserved helix-loop-helix ubiquitous kinase): marker via orthology, IEA based on Chuk (Rno)
- Col1a1 (collagen, type I, alpha 1): marker via orthology, IEA based on Col1a1 (Rno)
- Col2a1 (collagen, type II, alpha 1): implicated via orthology, IEA based on Col2a1 (Rno)
- Ctla4 (cytotoxic T-lymphocyte-associated protein 4): implicated via orthology, IEA based on CTLA4 (Hsa)
- Dpp10 (dipeptidylpeptidase 10): implicated via orthology, IEA based on DPP10 (Hsa)
- Esr1 (estrogen receptor 1 (alpha)): implicated via orthology, IEA based on ESR1 (Hsa)
- Gata3 (GATA binding protein 3): marker via orthology, IEA based on Gata3 (Rno)
- Gpx1 (glutathione peroxidase 1): marker via orthology, IEA based on Gpx1 (Rno)
- Hnmt (histamine N-methyltransferase): implicated via orthology, IEA based on HNMT (Hsa)
- Ifng (interferon gamma): marker via orthology, IEA based on Ifng (Rno)
- Il10 (interleukin 10): marker via orthology, IEA based on IL10 (Hsa)
- Il13 (interleukin 13): implicated via orthology, IEA based on IL13 (Hsa) | marker via orthology, IEA based on Il13 (Rno)
- Il15 (interleukin 15): marker via orthology, IEA based on IL15 (Hsa)
- Il17a (interleukin 17A): marker via orthology, IEA based on IL17A (Hsa)
- Il18rap (interleukin 18 receptor accessory protein): implicated via orthology, IEA based on IL18RAP (Hsa)
- Il1rn (interleukin 1 receptor antagonist): implicated via orthology, IEA based on IL1RN (Hsa)
- Itgb3 (integrin beta 3): implicated via orthology, IEA based on ITGB3 (Hsa)
- Mmp9 (matrix metallopeptidase 9): implicated via orthology, IEA based on MMP9 (Hsa)
- Ms4a2 (membrane-spanning 4-domains, subfamily A, member 2): implicated via orthology, IEA based on MS4A2 (Hsa)
- Muc5ac (mucin 5, subtypes A and C, tracheobronchial/gastric): marker via orthology, IEA based on Muc5ac (Rno)
- Nos2 (nitric oxide synthase 2, inducible): marker via orthology, IEA based on Nos2 (Rno)
- Ptgs2 (prostaglandin-endoperoxide synthase 2): marker via orthology, IEA based on Ptgs2 (Rno)
- Selp (selectin, platelet): implicated via orthology, IEA based on SELP (Hsa)
- Serpina1a (serine (or cysteine) peptidase inhibitor, clade A, member 1A): implicated via orthology, IEA based on SERPINA1 (Hsa)
- Serpina1b (serine (or cysteine) preptidase inhibitor, clade A, member 1B): implicated via orthology, IEA based on SERPINA1 (Hsa)
- Serpina1c (serine (or cysteine) peptidase inhibitor, clade A, member 1C): implicated via orthology, IEA based on SERPINA1 (Hsa)
- Serpina1d (serine (or cysteine) peptidase inhibitor, clade A, member 1D): implicated via orthology, IEA based on SERPINA1 (Hsa)
- Serpina1e (serine (or cysteine) peptidase inhibitor, clade A, member 1E): implicated via orthology, IEA based on SERPINA1 (Hsa)
- Sftpd (surfactant associated protein D): implicated via orthology, IEA based on Sftpd (Rno)
- Sod1 (superoxide dismutase 1, soluble): marker via orthology, IEA based on Sod1 (Rno)
- Tacr1 (tachykinin receptor 1): implicated via orthology, IEA based on Tacr1 (Rno)
- Tnf (tumor necrosis factor): implicated via orthology, IEA based on TNF (Hsa) | marker via orthology, IEA based on Tnf (Rno)
- Tnfrsf1b (tumor necrosis factor receptor superfamily, member 1b): implicated via orthology, IEA based on TNFRSF1B (Hsa)
